Organism: Mus musculus
Source: Alliance of Genome Resources disease annotations
Evidence codes: IEA electronic annotation

Associated genes (1):
- Gabrb3 (GABRB3, gamma-aminobutyric acid type A receptor subunit beta 3): implicated via orthology, IEA based on GABRB3 (Hsa); IEA based on gabrb3 (Dre)

Disease: developmental and epileptic encephalopathy 43
A developmental and epileptic encephalopathy characterized by onset in the first year of life of seizures, global developmental delay, and mild to moderate intellectual disability that has material basis in heterozygous mutation in the GABRB3 gene on chromosome 15q11.
Identifier: DOID:0080447
Synonyms: DEE43; early infantile epileptic encephalopathy 43; EIEE43
Parent terms: is a early infantile epileptic encephalopathy; is a autosomal dominant disease; is a developmental and epileptic encephalopathy
